geranylgeranyl diphosphate synthase activity
Dictyostelium discoideum, Gene Ontology annotations

Catalysis of the reaction: (2E,6E)-farnesyl diphosphate + isopentenyl diphosphate = (2E,6E,10E)-geranylgeranyl diphosphate + diphosphate.

Identifier: GO:0004311
Synonyms: farnesyltranstransferase activity; geranylgeranyl pyrophosphate synthase activity; geranylgeranyl pyrophosphate synthetase activity; geranylgeranyl-diphosphate synthase activity; geranylgeranyl-PP synthetase activity
Parent terms: is a prenyl diphosphate synthase activity
Aspect: molecular function
Evidence codes: IBA biological aspect of ancestor; IEA electronic annotation; ISS sequence or structural similarity

Genes annotated directly (1):
- ggps1 (geranylgeranyl diphosphate synthase 1): enables, IEA; ISS; IBA
